Organism: Drosophila melanogaster
Source: FlyEnrichr library GO Cellular Component 2018
Set type: genes annotated to a Gene Ontology cellular component

Genes (9):
beta'COP alphaCOP gammaCOP CG5946 ArfGAP3 deltaCOP betaCOP epsilonCOP zetaCOP

Gene set: COPI vesicle coat (GO:0030126)
